Organism: Homo sapiens
Source: Harmonizome dataset GAD Gene-Disease Associations
Set type: disease
Association: gene-disease associations curated from genetic association studies
Measurement: genetic association by data aggregation from genome-wide association and other genetic association studies

Genes (22):
UCP3 NEGR1 MTCH2 MC4R PCSK1 TCF7L2 SLC2A9 TMEM18 ENPP1 CDK4 GNPDA2 ADIPOR2 PPARG SH2B1 ADIPOQ HK1 NAMPT ADIPOR1 ADRB3 KCTD15 FTO COL18A1

Gene list: diabetes mellitus, type 2; obesity
disease cluster belonging to disease group metabolic (Genetic Association Database)
